GO term: positive regulation of amacrine cell differentiation
Species: Canis lupus familiaris
Database: Gene Ontology annotations
Description: Any process that activates or increases the frequency, rate or extent of amacrine cell differentiation.
Identifier: GO:1902871
Synonyms: positive regulation of amacrine neuron differentiation; up regulation of amacrine cell differentiation; up regulation of amacrine neuron differentiation; up-regulation of amacrine cell differentiation; up-regulation of amacrine neuron differentiation; upregulation of amacrine cell differentiation
Parent terms: is a positive regulation of neuron differentiation; is a regulation of amacrine cell differentiation
Regulates: positively regulates amacrine cell differentiation
Aspect: biological process
Evidence codes: IEA electronic annotation

Genes annotated directly (1):
- DLX1 (distal-less homeobox 1): involved in, IEA
